# regulation of autophagosome maturation (GO:1901096)

Organism: Mus musculus
Source: miEAA, GO Annotations indirect mature

microRNAs (6):
mmu-miR-149-5p, mmu-miR-214-3p, mmu-miR-301b-3p, mmu-miR-3105-5p, mmu-miR-335-3p, mmu-miR-425-5p
